Organism: Macaca mulatta
Source: Gene Ontology annotations
Aspect: biological process
Evidence codes: IBA biological aspect of ancestor; IEA electronic annotation

Genes annotated directly (3):
- RLIM (ring finger protein, LIM domain interacting): involved in, IBA; IEA
- PCGF5 (polycomb group ring finger 5): involved in, IEA; IBA
- PCGF3 (polycomb group ring finger 3): involved in, IEA; IBA

Genes annotated directly: involved in, IEA (6):
CDYL, HDAC3, HNRNPK, HNRNPU, LBR, SPEN

GO term: random inactivation of X chromosome
Compensating for the two-fold variation in X-chromosome:autosome ratios between sexes by a global inactivation of all, or most of, the genes on either the paternal or maternal X-chromosome in the XX sex.
Identifier: GO:0060816
Parent terms: is a dosage compensation by inactivation of X chromosome
